# gubernaculum dentis

Organism: Mus musculus
Source: Alliance of Genome Resources curated wild-type expression
Aspect: anatomical structure

Genes expressed here (2):
- Dsg2 (desmoglein 2): (TS21, immunohistochemistry) PMID:9615388; (TS26, immunohistochemistry) PMID:9615388; 2 more
- Dsg1a (desmoglein 1 alpha): (TS23, immunohistochemistry) PMID:9615388; (TS26, immunohistochemistry) PMID:9615388; 2 more

Identifier: EMAPA:38284
Parent terms: part of jaw
